# Positive Phalen test

Organism: Homo sapiens
Source: Human Phenotype Ontology gene annotations

The Phalen maneuver is performed by having the patient hold both wrists in complete and forced flexion (pushing the dorsal surfaces of both hands together) for 30-60 seconds. This can increase the pressure in the carpal tunnel. The test is positive (abnormal) if the patient experiences characteristic symptoms of carpal tunnel syndrome (pain and paresthesias along the distribution of the median nerve, i.e., thumb, index finger, and middle finger).

Genes with this phenotype in their diseases (1):
- COMP (cartilage oligomeric matrix protein): carpal tunnel syndrome 2 (OMIM:619161, 14/14)

Identifier: HP:0033673
Synonyms: Phalen maneuver; Phalen manoeuvre
Parent terms: is a Abnormal peripheral nervous system physiology
